Organism: Homo sapiens
Source: Enrichr library Jensen DISEASES
Set type: genes associated with a disease
Resource: http://diseases.jensenlab.org/

Genes (11):
CACNA1F GNAT1 GPR179 GRK1 GRM6 LRIT3 NYX PDE6B RHO SAG TRPM1

Set: Congenital stationary night blindness
